GO term: transcription preinitiation complex assembly
Species: Caenorhabditis elegans
Database: Gene Ontology annotations
Description: The formation of a large multiprotein-DNA complex that self-assembles on gene promoter through the sequential recruitment of the general initiation factors that compose the preinitiation complex (PIC). The PIC engages the RNA polymerase on its DNA template strand and sparks polymerization of the first few RNA nucleotides.
Identifier: GO:0070897
Synonyms: DNA-dependent transcriptional preinitiation complex assembly; DNA-templated transcriptional preinitiation complex assembly
Parent terms: is a protein-DNA complex assembly; part of DNA-templated transcription initiation
Child terms with annotated genes: RNA polymerase I preinitiation complex assembly (3); RNA polymerase II preinitiation complex assembly (14); RNA polymerase III preinitiation complex assembly (1)
Aspect: biological process
Evidence codes: IEA electronic annotation

Genes annotated directly (2):
- ttb-1 (Transcription initiation factor IIB): involved in, IEA
- brf-1 (B-related factor 1): involved in, IEA

Further genes annotated to more specific terms (17):
- taf-11.3 (Transcription initiation factor TFIID subunit 11)
- taf-11.1 (Transcription initiation factor TFIID subunit 11)
- F23H11.2 (TATA box-binding protein-associated factor RNA polymerase I subunit B)
- taf-7.2 (TAFII55 protein conserved region domain-containing protein)
- taf-12 (Transcription initiation factor TFIID subunit 12)
- taf-6.1 (TAF (TBP-associated transcription factor) family;TAF6 C-terminal HEAT repeat domain-containing protein;Transcription initiation factor TFIID subunit 6)
- dro-1 (Protein Dr1)
- taf-9 (Transcription initiation factor TFIID subunit 9)
- taf-11.2 (Transcription initiation factor TFIID subunit 11)
- rpoa-49 (RNA polymerase I associated factor, A49-like protein)
- taf-7.1 (TAFII55 protein conserved region domain-containing protein)
- taf-6.2 (TAF6 C-terminal HEAT repeat domain-containing protein)
- gtf-2A2 (Transcription initiation factor IIA subunit 2)
- vep-1 (Myb-like domain-containing protein)
- taf-1 (Bromo domain-containing protein;Transcription initiation factor TFIID subunit 1)
- B0336.13 (Transcription initiation factor IIA small chain homolog)
- Y48E1B.3 (Geranylgeranyl transferase type I subunit beta;Geranylgeranyl transferase type-1 subunit beta;Prenyltransferase alpha-alpha toroid domain-containing protein)
